Organism: Homo sapiens
Source: CellMarker 2.0
Tissue: Brain
Condition: normal

Marker genes (1):
- MAP2 (microtubule associated protein 2): experiment (PMID 35077669)

Cell type: Mature neuron, Brain
Papers: Midbrain organoids mimic early embryonic neurodevelopment and recapitulate LRRK2-p.Gly2019Ser-associated gene expression. American journal of human genetics 2022 (PMID 35077669)
